Organism: Homo sapiens
Source: Harmonizome dataset GO Biological Process Annotations 2015 (part 1 of 2)
Set type: biological process

Genes (4476):
A1CF, AAAS, AADAT, AANAT, AARS1, AARS2, AASDHPPT, AASS, ABCB6, ABCE1, ABCG2, ABHD3, ABL1, ABLIM2, ABLIM3, ABRA, ABRAXAS1, ABT1, ACACA, ACACB, ACAD8, ACADL, ACADM, ACADSB, ACAT1,
ACD, ACE, ACE2, ACER1, ACER2, ACER3, ACHE, ACIN1, ACLY, ACMSD, ACOT7, ACP3, ACP5, ACTL6A, ACTL6B, ACTR5, ACTR8, ADA, ADA2, ADAD1, ADAD2, ADAMTS13, ADAR, ADARB1, ADARB2,
ADAT1, ADAT2, ADAT3, ADCY1, ADCY10, ADCY2, ADCY3, ADCY4, ADCY5, ADCY6, ADCY7, ADCY8, ADCY9, ADCYAP1, ADI1, ADIRF, ADK, ADM, ADNP, ADNP2, ADORA2A, ADRA1D, ADRA2A, ADRM1, ADSL,
ADSS1, ADSS2, AEBP1, AEBP2, AEN, AFF2, AFF3, AFF4, AFMID, AGGF1, AGMAT, AGO1, AGO2, AGO3, AGO4, AGT, AGXT, AGXT2, AHCY, AHCYL1, AHCYL2, AHR, AHRR, AICDA, AIFM1,
AIMP1, AIMP2, AIRE, AJUBA, AK1, AK2, AK3, AK5, AK6, AK7, AK8, AK9, AKAP17A, AKAP8, AKIRIN2, AKNA, AKT1, ALAD, ALAS1, ALAS2, ALDH18A1, ALDH1L1, ALDH1L2, ALDH4A1, ALDH5A1,
ALDH6A1, ALDH7A1, ALDH9A1, ALDOA, ALDOB, ALKBH1, ALKBH2, ALKBH3, ALKBH4, ALKBH5, ALKBH8, ALLC, ALX1, ALX3, ALX4, ALYREF, AMBP, AMD1, AMDHD1, AMPD1, AMPD2, AMPD3, ANG, ANK1, ANP32A,
ANPEP, ANXA1, AOX1, AP5S1, AP5Z1, APBB1, APEH, APEX1, APEX2, APIP, APLF, APLP1, APOA1, APOA2, APOA5, APOBEC1, APOBEC2, APOBEC3C, APOBEC3F, APOBEC3G, APOBEC3H, APOBEC4, APP, APRT, APTX,
AQP1, AQR, AR, ARG1, ARG2, ARGFX, ARGLU1, ARHGAP22, ARHGAP35, ARID1A, ARID1B, ARID2, ARID3A, ARID3B, ARID3C, ARID4A, ARID4B, ARID5A, ARID5B, ARL6IP4, ARNT, ARNT2, ARRB1, ARRB2, ARX,
ASCC1, ASCC2, ASCC3, ASCL1, ASCL2, ASCL3, ASCL4, ASF1A, ASF1B, ASH1L, ASH2L, ASIP, ASL, ASMT, ASNS, ASNSD1, ASPDH, ASPG, ASRGL1, ASS1, ASTE1, ASXL1, ASXL2, ASXL3, ASZ1,
ATAD2, ATF1, ATF2, ATF3, ATF4, ATF5, ATF6, ATF6B, ATF7, ATF7IP, ATF7IP2, ATG16L1, ATG16L2, ATG5, ATG7, ATIC, ATM, ATMIN, ATN1, ATOH1, ATOH7, ATOH8, ATP1B4, ATP23, ATP2B2,
ATP5F1A, ATP5F1B, ATP5F1C, ATP5F1D, ATP5F1E, ATP5IF1, ATP5MC1, ATP5MC2, ATP5MC3, ATP5ME, ATP5MF, ATP5MG, ATP5MGL, ATP5PB, ATP5PD, ATP5PF, ATP5PO, ATP6AP2, ATP6V0A1, ATP6V0A2, ATP6V0A4, ATP6V1A, ATP6V1B1, ATP6V1B2, ATP7A,
ATR, ATRIP, ATRX, ATXN1, ATXN1L, ATXN2, ATXN3, ATXN3L, ATXN7, ATXN7L3, AUH, AXIN1, AXIN2, AZGP1, AZIN1, AZIN2, B4GALNT2, BABAM1, BABAM2, BACE1, BACE2, BACH1, BACH2, BAD, BAHD1,
BANF1, BANP, BARD1, BARHL1, BARHL2, BARX1, BARX2, BATF, BATF2, BATF3, BAZ1A, BAZ1B, BAZ2A, BAZ2B, BBOX1, BBX, BCAS2, BCAS3, BCAT1, BCAT2, BCCIP, BCDIN3D, BCHE, BCKDHA, BCKDHB,
BCL11A, BCL11B, BCL3, BCL6, BCL9L, BCLAF1, BCOR, BCORL1, BDH2, BDP1, BECN1, BHLHA15, BHLHA9, BHLHE22, BHLHE23, BHLHE40, BHLHE41, BHMT, BHMT2, BICD1, BIRC2, BIRC5, BLM, BLVRA, BLVRB,
BMAL1, BMAL2, BMPR1A, BMPR2, BNC1, BNC2, BOP1, BPNT1, BPTF, BRCA1, BRCA2, BRCC3, BRD2, BRD3, BRD4, BRD7, BRD8, BRD9, BRDT, BRF1, BRF2, BRIP1, BRMS1, BRMS1L, BRPF1,
BRWD1, BSX, BTBD9, BTD, BTF3, BTG2, BTK, BUD13, BUD23, BUD31, BYSL, BZW1, C1D, C1QBP, C5AR1, CACNB4, CACTIN, CAD, CALCOCO1, CALCRL, CAMTA1, CAMTA2, CAND2, CARD11, CARF,
CARM1, CARMIL1, CARNS1, CARS1, CARS2, CASC3, CASK, CASP3, CASP8AP2, CASZ1, CAT, CAVIN1, CAVIN4, CBFA2T3, CBFB, CBX2, CBX3, CBX4, CBX6, CBX7, CBX8, CC2D1A, CC2D1B, CCAR1, CCAR2,
CCDC59, CCDC85B, CCDC88A, CCN2, CCNB1IP1, CCNC, CCND1, CCNE1, CCNE2, CCNH, CCNK, CCNL1, CCNL2, CCNO, CCNT1, CCNT2, CD2BP2, CD40LG, CDA, CDC14B, CDC25A, CDC25C, CDC34, CDC40, CDC45,
CDC5L, CDC6, CDC7, CDC73, CDCA5, CDCA7, CDCA7L, CDK1, CDK12, CDK13, CDK2, CDK2AP1, CDK5RAP1, CDK7, CDK8, CDK9, CDKAL1, CDKN1C, CDKN2B, CDKN2D, CDO1, CDS1, CDT1, CDX2, CDX4,
CDYL, CEBPA, CEBPB, CEBPD, CEBPE, CEBPG, CEBPZ, CECR2, CELF1, CELF2, CELF3, CELF4, CELF5, CELF6, CENPF, CENPU, CEP164, CEPT1, CETN2, CETP, CGA, CGAS, CGGBP1, CHAF1A, CHAF1B,
CHAT, CHCHD10, CHCHD3, CHD1, CHD1L, CHD2, CHD3, CHD4, CHD5, CHD6, CHD7, CHD8, CHD9, CHDH, CHEK1, CHEK2, CHERP, CHKA, CHKB, CHMP1A, CHPT1, CHRAC1, CHRNA4, CHTF18, CHTOP,
CHURC1, CIART, CIB1, CIC, CIDEA, CIDEC, CIITA, CINP, CIPC, CIRSR, CITED1, CITED2, CITED4, CKB, CKM, CKMT2, CLASRP, CLN3, CLN5, CLNS1A, CLOCK, CLP1, CLSPN, CMA1, CMPK1,
CMPK2, CMTR1, CMTR2, CNBP, CNDP2, CNOT1, CNOT10, CNOT11, CNOT12, CNOT2, CNOT3, CNOT4, CNOT6, CNOT6L, CNOT7, CNOT8, CNOT9, CNP, COASY, COL4A2, COMMD1, COMMD10, COMMD2, COMMD3, COMMD4,
COMMD5, COMMD6, COMMD7, COMMD8, COMMD9, COPRS, COPS2, COPS5, CORIN, COX10, COX15, CPA3, CPE, CPEB1, CPN1, CPOX, CPQ, CPS1, CPSF1, CPSF2, CPSF3, CPSF4, CPSF6, CPSF7, CPT1A,
CPT1C, CRAT, CRCP, CREB1, CREB3, CREB3L1, CREB3L2, CREB3L3, CREB3L4, CREB5, CREBBP, CREBL2, CREBRF, CREBZF, CREM, CRMP1, CRNKL1, CROT, CRTC1, CRTC2, CRTC3, CRX, CRY1, CRY2, CSAD,
CSDC2, CSDE1, CSGALNACT1, CSNK1D, CSNK2A1, CSNK2A2, CSRNP1, CSRNP2, CSRNP3, CSTF1, CSTF2, CSTF2T, CSTF3, CTBP1, CTBP2, CTC1, CTCF, CTCFL, CTDP1, CTH, CTIF, CTNNB1, CTNNBL1, CTNND1, CTNND2,
CTNS, CTPS1, CTPS2, CTR9, CTSG, CTSH, CTSZ, CTU1, CTU2, CUL4A, CUL4B, CUX1, CUX2, CWC15, CWC22, CWC27, CXXC1, CYB5R4, CYCS, CYP1B1, CYP2C9, CYP2D6, CYP3A4, CYP3A5, DACH2,
DALRD3, DAO, DAPK3, DARS1, DARS2, DAXX, DBF4, DBH, DBI, DBP, DBR1, DBT, DCAF1, DCAF13, DCAKD, DCANP1, DCK, DCLRE1A, DCLRE1B, DCLRE1C, DCP1A, DCP1B, DCP2, DCPS, DCTD,
DCTPP1, DCXR, DDAH2, DDB1, DDB2, DDC, DDI2, DDIT3, DDN, DDX1, DDX11, DDX17, DDX20, DDX21, DDX23, DDX24, DDX39A, DDX39B, DDX3X, DDX4, DDX41, DDX46, DDX47, DDX5, DDX51,
DDX54, DDX56, DDX6, DEAF1, DEDD, DEDD2, DEK, DENND4A, DEPDC1, DERA, DFFA, DFFB, DGCR8, DGUOK, DHFR, DHFR2, DHODH, DHPS, DHX15, DHX16, DHX29, DHX30, DHX32, DHX33, DHX34,
DHX35, DHX36, DHX37, DHX38, DHX40, DHX57, DHX8, DHX9, DICER1, DIDO1, DIMT1, DIO1, DIO2, DIO3, DIRAS3, DIS3, DIS3L, DIS3L2, DKC1, DLD, DLG1, DLG2, DLG3, DLG4, DLST,
DLX5, DMAC2L, DMAP1, DMBX1, DMC1, DMD, DMGDH, DMRT1, DMRT2, DMRT3, DMRTA1, DMRTB1, DMRTC2, DMTF1, DNA2, DNAJA3, DNAJB11, DNAJC2, DNAJC8, DNASE1, DNASE1L1, DNASE1L2, DNASE1L3, DNASE2, DNASE2B,
DNMT1, DNMT3A, DNMT3B, DNMT3L, DNPEP, DNPH1, DNTT, DNTTIP1, DNTTIP2, DPAGT1, DPEP1, DPF1, DPF2, DPF3, DPM1, DPPA2, DPPA4, DPRX, DPY30, DPYD, DPYS, DPYSL2, DPYSL3, DPYSL4, DPYSL5,
DQX1, DR1, DRAP1, DRG1, DRGX, DROSHA, DSCC1, DTD1, DTD2, DTL, DTX1, DTX3L, DTYMK, DUS1L, DUS2, DUS3L, DUS4L, DUSP11, DUT, DUX1, DUX4L4, DUXA, DVL1, DVL2, DXO,
DYNLL1, E2F1, E2F2, E2F3, E2F4, E2F5, E2F6, E2F7, E2F8, E4F1, EAF1, EAF2, EARS2, EBF1, EBF2, EBF3, EBF4, ECD, ECE1, ECE2, EDC3, EDC4, EDF1, EDRF1, EED,
EEF1A1, EEF1D, EEF1E1, EEPD1, EFCAB6, EFTUD2, EGF, EGR1, EGR2, EGR3, EGR4, EHF, EHMT1, EHMT2, EID1, EID2, EID2B, EID3, EIF2AK2, EIF3E, EIF4A1, EIF4A2, EIF4A3, EIF4B, EIF4E,
EIF4G1, ELAC1, ELAC2, ELAVL4, ELF1, ELF2, ELF3, ELF4, ELF5, ELK1, ELK3, ELK4, ELL, ELL2, ELL3, ELOA, ELOA2, ELOA3BP, ELOA3DP, ELOB, ELOC, ELOF1, ELP1, ELP2, ELP3,
ELP4, ELP5, ELP6, EME1, EME2, EMG1, EMSY, ENDOD1, ENDOG, ENDOU, ENDOV, ENO1, ENOPH1, ENPEP, ENPP1, ENPP2, ENPP3, ENPP4, ENPP6, ENPP7, ENTPD1, ENTPD2, ENTPD3, ENTPD4, ENTPD5,
ENTPD8, ENY2, EOMES, EP300, EPAS1, EPC1, EPC2, EPRS1, ERBB2, ERBB4, ERCC1, ERCC2, ERCC3, ERCC4, ERCC5, ERCC6, ERCC6L2, ERCC8, EREG, ERF, ERG, ERH, ERI1, ERI2, ERI3,
ERN1, ERN2, ERO1B, ESCO2, ESF1, ESR1, ESR2, ESRP1, ESRP2, ESRRA, ESRRB, ESRRG, ESS2, ESX1, ETF1, ETHE1, ETS1, ETS2, ETV1, ETV2, ETV3, ETV3L, ETV4, ETV5, ETV6,
ETV7, EWSR1, EXD1, EXD2, EXD3, EXO1, EXO5, EXOG, EXOSC1, EXOSC10, EXOSC2, EXOSC3, EXOSC4, EXOSC5, EXOSC6, EXOSC7, EXOSC8, EXOSC9, EXTL2, EYA1, EYA2, EYA3, EYA4, EZH1, EZH2,
FAAP100, FAAP20, FAAP24, FABP5, FAH, FAM111A, FAM120B, FAM170A, FAN1, FANCA, FANCB, FANCC, FANCD2, FANCE, FANCF, FANCG, FANCI, FANCL, FANCM, FARS2, FARSA, FARSB, FASLG, FASN, FBH1,
FBL, FBXO6, FCF1, FDXACB1, FECH, FEN1, FERD3L, FEV, FEZF1, FEZF2, FGFR1, FHIT, FHL2, FIGLA, FIGNL1, FIP1L1, FIZ1, FKBP6, FLAD1, FLI1, FLII, FLNA, FMO1, FMO2, FOLH1,
FOLR1, FOS, FOSB, FOSL1, FOSL2, FOXA1, FOXA2, FOXA3, FOXB1, FOXB2, FOXC1, FOXC2, FOXD1, FOXD2, FOXD3, FOXD4, FOXD4L1, FOXD4L3, FOXD4L4, FOXD4L5, FOXD4L6, FOXE1, FOXE3, FOXF1, FOXF2,
FOXG1, FOXH1, FOXI1, FOXI2, FOXI3, FOXJ1, FOXJ2, FOXJ3, FOXK1, FOXK2, FOXL1, FOXL2, FOXM1, FOXN1, FOXN2, FOXN3, FOXN4, FOXO1, FOXO3, FOXO4, FOXP1, FOXP2, FOXP3, FOXP4, FOXQ1,
FOXR1, FOXR2, FOXS1, FPGS, FRG1, FRYL, FSHB, FSTL3, FTCD, FTO, FTSJ1, FTSJ3, FUBP1, FUBP3, FURIN, FUS, FUT8, FXN, FYRD1, FZR1, G3BP1, G6PC1, G6PD, GABPA, GABPB1,
GABPB2, GADD45A, GALT, GAMT, GAR1, GARS1, GART, GATA1, GATA2, GATA3, GATA4, GATA5, GATA6, GATAD2A, GATAD2B, GATB, GATC, GATM, GBA1, GBX1, GBX2, GCDH, GCFC2, GCH1, GCHFR,
GCK, GCKR, GCLC, GCLM, GCM1, GCM2, GDA, GEMIN2, GEMIN4, GEMIN5, GEMIN6, GEMIN7, GEN1, GFI1, GFI1B, GFPT1, GFPT2, GFUS, GGCT, GGT1, GGT5, GGT6, GGT7, GGTLC1, GGTLC2,
GHR, GIN1, GINS1, GINS2, GINS3, GINS4, GLI1, GLI2, GLI3, GLIS1, GLIS2, GLIS3, GLO1, GLRX, GLRX2, GLS, GLS2, GLUD1, GLUL, GLYR1, GMDS, GMEB1, GMEB2, GMNC, GMPPA,
GMPPB, GMPR, GMPR2, GMPS, GNAS, GNE, GNMT, GNPNAT1, GOT1, GOT2, GPAT4, GPATCH1, GPBP1, GPBP1L1, GPD1, GPD1L, GPER1, GPLD1, GPT, GPT2, GPX1, GPX4, GRHL1, GRHL2, GRHL3,
GRHPR, GRIN2A, GRSF1, GSK3A, GSK3B, GSPT1, GSPT2, GSR, GSS, GSTA1, GSTA2, GSTA3, GSTA4, GSTA5, GSTK1, GSTM1, GSTM2, GSTM3, GSTM4, GSTM5, GSTP1, GSTT1, GSTZ1, GSX1, GSX2,
GTF2A1, GTF2A1L, GTF2A2, GTF2B, GTF2E1, GTF2E2, GTF2F1, GTF2F2, GTF2H1, GTF2H3, GTF2H4, GTF2H5, GTF2I, GTF2IRD1, GTF2IRD2, GTF2IRD2B, GTF3A, GTF3C1, GTF3C2, GTF3C3, GTF3C4, GTF3C5, GTF3C6, GTPBP3, GUCA2B,
GUCY1A1, GUCY1A2, GUCY1B1, GUCY2C, GUCY2D, GUCY2F, GUK1, GZF1, H1-0, H1-7, H2AB1, H2AC25, H2AX, H3-4, H6PD, HAAO, HABP4, HACE1, HAGH, HAL, HAND1, HAND2, HAO1, HARBI1, HARS1,
HARS2, HBP1, HCFC1, HDAC1, HDAC10, HDAC11, HDAC2, HDAC3, HDAC4, HDAC5, HDAC6, HDAC7, HDAC8, HDAC9, HDC, HDGF, HDGFL2, HEATR1, HELB, HELLS, HELQ, HELT, HELZ2, HEMK1, HENMT1,
HERC2, HES1, HES2, HES3, HES4, HES5, HES6, HES7, HESX1, HEXIM1, HEXIM2, HEY1, HEY2, HEYL, HGD, HHEX, HIBADH, HIBCH, HIC1, HIC2, HIF1A, HIF1AN, HIF3A, HINFP, HINT1,
HIP1, HIPK1, HIPK2, HIPK3, HIRA, HIVEP1, HIVEP2, HIVEP3, HLCS, HLF, HLTF, HLX, HMBOX1, HMBS, HMG20A, HMG20B, HMGA1, HMGA2, HMGB1, HMGB2, HMGB3, HMGCR, HMGN1, HMGN5, HMOX1,
HMOX2, HMX1, HMX2, HMX3, HNF1A, HNF1B, HNF4A, HNF4G, HNRNPA0, HNRNPA1, HNRNPA1L2, HNRNPA2B1, HNRNPA3, HNRNPC, HNRNPD, HNRNPDL, HNRNPF, HNRNPH1, HNRNPH2, HNRNPH3, HNRNPK, HNRNPL, HNRNPLL, HNRNPM, HNRNPR,
HNRNPU, HNRNPUL1, HOMEZ, HOPX, HORMAD1, HOXA1, HOXA10, HOXA11, HOXA13, HOXA2, HOXA3, HOXA4, HOXA5, HOXA6, HOXA7, HOXA9, HOXB1, HOXB13, HOXB2, HOXB3, HOXB4, HOXB5, HOXB6, HOXB7, HOXB8,
HOXB9, HOXC10, HOXC11, HOXC12, HOXC13, HOXC4, HOXC5, HOXC6, HOXC8, HOXC9, HOXD1, HOXD10, HOXD11, HOXD12, HOXD13, HOXD3, HOXD4, HOXD8, HOXD9, HPD, HPRT1, HR, HSD17B10, HSF1, HSF2,
HSF2BP, HSF4, HSF5, HSPA8, HSPD1, HTATSF1, HTR1A, HTR2B, HTR2C, HTT, HUS1, HUS1B, HUWE1, IARS1, IARS2, IBA57, ICE1, ICE2, ID1, ID2, ID3, ID4, IDE, IDH1, IDH3B,
IDO1, IDO2, IFI16, IFT57, IGF1, IGF2, IGFBP4, IGHMBP2, IKBKG, IKZF1, IKZF2, IKZF3, IKZF4, IKZF5, IL16, IL33, ILF2, ILF3, IMP3, IMP4, IMPDH1, IMPDH2, ING2, ING3, ING4,
ING5, INIP, INO80, INO80B, INO80C, INO80D, INO80E, INSM1, INSM2, INTS1, INTS10, INTS11, INTS12, INTS2, INTS3, INTS4, INTS5, INTS6, INTS7, INTS8, INTS9, IRAK1BP1, IREB2, IRF1, IRF2,
IRF2BP1, IRF2BP2, IRF3, IRF4, IRF5, IRF6, IRF7, IRF8, IRF9, IRX3, IRX5, ISG20, ISG20L2, ISX, ITGB1BP1, ITGB3BP, ITPA, IVD, IVNS1ABP, IWS1, IYD, JADE1, JARID2, JAZF1, JDP2,
JMJD1C, JMJD6, JMY, JUN, JUNB, JUND, KANK1, KANK2, KARS1, KASH5, KAT2A, KAT2B, KAT5, KAT6A, KAT6B, KAT7, KAT8, KCNAB2, KCNIP3, KCNQ1, KCTD1, KCTD13, KDM1A, KDM1B, KDM2A,
KDM2B, KDM3A, KDM3B, KDM4A, KDM4B, KDM4C, KDM4D, KDM4E, KDM5A, KDM5B, KDM5C, KDM7A, KDM8, KEAP1, KHDRBS1, KHDRBS2, KHDRBS3, KHSRP, KIF22, KIN, KLF1, KLF10, KLF11, KLF12, KLF13,
KLF15, KLF16, KLF17, KLF2, KLF3, KLF4, KLF5, KLF6, KLF7, KLF8, KLF9, KLHDC3, KLHL31, KMO, KMT2A, KMT2B, KMT2C, KMT2D, KMT2E, KMT5A, KMT5B, KMT5C, KPNA1, KPNA2, KPNB1,
KRABD2, KRR1, KYAT1, KYAT3, KYNU, L3MBTL1, L3MBTL2, L3MBTL3, L3MBTL4, LAGE3, LARP6, LARP7, LARS1, LARS2, LAS1L, LBH, LBX1, LBX2, LCAT, LCMT2, LCOR, LCORL, LDB1, LDHB, LDHC,
LEF1, LEO1, LGALS3, LHB, LHX1, LHX2, LHX3, LHX4, LHX5, LHX6, LHX8, LIF, LIG1, LIG3, LIG4, LIMD1, LIN28A, LIN28B, LIN52, LIN54, LIN9, LIPC, LITAF, LMCD1, LMO2,
LMO3, LMO4, LMX1A, LMX1B, LOC81691, LONP1, LOXL2, LPCAT1, LPCAT2, LPCAT3, LPCAT4, LPIN1, LPIN2, LPIN3, LPXN, LRIF1, LRPPRC, LRRFIP1, LRWD1, LSM1, LSM10, LSM11, LSM2, LSM3, LSM4,
LSM5, LSM6, LSM7, LSM8, LTA4H, LTF, LUC7L3, LYL1, LZTS1, M1AP, MACC1, MACROD1, MACROD2, MAD2L2, MAEL, MAF, MAF1, MAFA, MAFB, MAFF, MAFG, MAFK, MAGEA1, MAGI3, MAGOH,
MAGOHB, MAK, MAML1, MAML2, MAML3, MAMLD1, MAMSTR, MAOA, MAP2K6, MAP3K7, MAP3K9, MAPDA, MAPK1, MAPK11, MAPK12, MAPK13, MAPK14, MAPK3, MARF1, MARS1, MARS2, MAT1A, MAT2A, MAT2B, MAX,
MAZ, MBD1, MBD2, MBD3, MBD3L1, MBD3L3, MBD3L4, MBD4, MBNL1, MBNL2, MBNL3, MBOAT1, MBOAT2, MBTD1, MC1R, MCCC1, MCCC2, MCEE, MCIDAS, MCM10, MCM2, MCM3, MCM3AP, MCM4, MCM5,
MCM6, MCM7, MCM8, MCM9, MCMBP, MCMDC2, MCRS1, MCTS1, MDC1, MDFIC, MDH1, MDH2, ME1, MEAF6, MECOM, MECP2, MED1, MED10, MED11, MED12, MED12L, MED13, MED13L, MED14, MED15,
MED16, MED17, MED18, MED19, MED20, MED21, MED22, MED23, MED24, MED25, MED26, MED27, MED28, MED29, MED30, MED31, MED4, MED6, MED7, MED8, MED9, MEF2A, MEF2C, MEF2D, MEI4,
MEIOB, MEIS1, MEIS2, MEN1, MEOX1, MEOX2, MEPCE, MESP1, MESP2, METTL1, METTL14, METTL15, METTL16, METTL25B, METTL2A, METTL2B, METTL3, METTL4, MGA, MGAT1, MGME1, MGMT, MGST1, MGST2, MIDEAS,
MIER1, MIER2, MIER3, MITF, MIXL1, MKX, MLF1, MLH1, MLH3, MLLT1, MLLT10, MLLT3, MLX, MLXIP, MLXIPL, MLYCD, MMAA, MMAB, MMACHC, MME, MMP7, MMS19, MMS22L, MNAT1, MND1,
MNDA, MNT, MNX1, MOCS3, MORF4L1, MORF4L2, MOV10, MOV10L1, MPG, MPHOSPH10, MPHOSPH6, MPHOSPH8, MPI, MPP1, MPP2, MPP3, MPST, MRE11, MRGBP, MRI1, MRM1, MRM2, MRM3, MRPL12, MRPL44,
MRPS26, MRTFA, MRTFB, MSC, MSGN1, MSH2, MSH3, MSH4, MSH5, MSH6, MSL3, MSX1, MSX2, MT-ATP6, MT-ATP8, MT-CO1, MTA1, MTA2, MTAP, MTERF1, MTERF2, MTERF3, MTERF4, MTF1, MTFMT,
MTHFD1, MTHFD1L, MTHFD2, MTHFD2L, MTHFR, MTO1, MTOR, MTPAP, MTR, MTREX, MTRR, MUM1, MUS81, MUTYH, MXD1, MXD3, MXD4, MXI1, MYB, MYBBP1A, MYBL1, MYBL2, MYC, MYCBP, MYCBP2,
MYEF2, MYF5, MYF6, MYNN, MYO18A, MYOCD, MYOD1, MYOG, MYPOP, MYRF, MYSM1, MYT1, MYT1L, MZF1, N4BP2, NAA15, NAB1, NAB2, NABP1, NABP2, NACA, NACC1, NACC2, NADK, NADK2,
NADSYN1, NAF1, NAGS, NAMPT, NANOG, NANOS2, NAP1L1, NAPRT, NARS1, NARS2, NASP, NAT14, NAT8, NAT8B, NAXD, NAXE, NBAS, NBN, NCAPD2, NCAPD3, NCAPG, NCAPG2, NCAPH, NCAPH2, NCBP1,
NCBP2, NCOA1, NCOA2, NCOA3, NCOA4, NCOA5, NCOA6, NCOA7, NCOR1, NCOR2, NCSTN, NDN, NDUFA10, NDUFS1, NEDD4L, NEIL1, NEIL2, NEIL3, NELFA, NELFB, NELFCD, NELFE, NEUROD1, NEUROD2, NEUROD4,
NEUROD6, NEUROG1, NEUROG2, NEUROG3, NEXMIF, NFAT5, NFATC1, NFATC2, NFATC3, NFATC4, NFE2, NFE2L1, NFE2L2, NFE2L3, NFE4, NFIA, NFIB, NFIC, NFIL3, NFIX, NFKB1, NFKB2, NFKBIB, NFKBIZ, NFRKB,
NFX1, NFXL1, NFYA, NFYB, NFYC, NGDN, NGF, NHEJ1, NHLH1, NHLH2, NHP2, NIF3L1, NIFK, NIPSNAP2, NIT2, NKAP, NKRF, NKX2-1, NKX2-2, NKX2-3, NKX2-5, NKX2-6, NKX2-8, NKX3-1, NKX3-2,
NKX6-1, NKX6-3, NLK, NME1, NME3, NME4, NME5, NME6, NME7, NME8, NME9, NMI, NMNAT1, NMNAT2, NMNAT3, NMRK1, NMRK2, NOBOX, NOC2L, NOC4L, NOCT, NOL11, NOL3, NOL6, NOL8,
NOL9, NOLC1, NONO, NOP10, NOP14, NOP2, NOP56, NOP58, NOS1, NOS2, NOS3, NOTCH1, NOTCH2, NOTCH3, NOTCH4, NOTO, NOVA1, NOX1, NPAS1, NPAS2, NPAS3, NPAS4, NPAT, NPM1, NPM3,
NPPA, NPPB, NPPC, NPR1, NPR2, NQO1, NR0B1, NR0B2, NR1D1, NR1D2, NR1H2, NR1H3, NR1H4, NR1I2, NR1I3, NR2C1, NR2C2, NR2C2AP, NR2E1, NR2E3, NR2F1, NR2F2, NR2F6, NR3C1, NR3C2,
NR4A1, NR4A2, NR4A3, NR5A1, NR5A2, NR6A1, NRBF2, NRBP1, NRF1, NRIP1, NRIP2, NRL, NSA2, NSD1, NSD2, NSD3, NSF, NSMCE1, NSMCE2, NSMCE3, NSMCE4A, NSRP1, NSUN2, NSUN4, NSUN5,
NT5C, NT5C1A, NT5C2, NT5C3A, NT5C3B, NT5E, NT5M, NTHL1, NUDT1, NUDT12, NUDT15, NUDT16, NUDT18, NUDT2, NUDT21, NUDT3, NUDT4, NUDT5, NUDT7, NUDT9, NUFIP1, NUP107, NUP133, NUP153, NUP155,
NUP160, NUP188, NUP205, NUP210, NUP214, NUP35, NUP37, NUP42, NUP43, NUP50, NUP54, NUP58, NUP62, NUP85, NUP88, NUP93, NUP98, NUPR1, NUSAP1, NYNRIN, OARD1, OAS2, OAS3, OAT, OAZ1,
OAZ2, OAZ3, OCLN, ODC1, OGA, OGDH, OGG1, OLIG1, OLIG2, OLIG3, ONECUT1, ONECUT2, ONECUT3, OPLAH, ORC1, ORC2, ORC3, ORC4, ORC5, ORC6, OSGEP, OSGEPL1, OSR1, OTC, OTP,
OTUB1, OVOL1, OVOL2, OVOL3, P2RX4, PA2G4, PABPC1, PABPC1L, PABPC3, PABPC4, PABPN1, PADI4, PAF1, PAFAH1B1, PAH, PAICS, PAIP1, PALB2, PAM, PAN2, PAN3, PANK1, PANK2, PANK3, PANK4

Gene list: cellular nitrogen compound metabolic process
The chemical reactions and pathways involving various organic and inorganic nitrogenous compounds, as carried out by individual cells. (Gene Ontology, GO_0034641)
Link: http://amigo.geneontology.org/amigo/term/GO:0034641
